Organism: Arabidopsis thaliana
Source: miEAA, miRBase Seed family mature

microRNAs (1):
- ath-miR5639-5p

microRNA set: AGUCCAC
